Organism: Homo sapiens
Source: Harmonizome dataset TargetScan Predicted Nonconserved microRNA Targets
Set type: microRNA
Association: target gene-microRNA associations predicted using nonconserved miRNA seed sequences
Measurement: association by computational motif search

Genes (793):
STUM, FSCB, TAF5L, NIT2, MCAT, MSMO1, COG2, INSM2, TRMT10B, ATP5PB, SEC14L1, GINS3, ACSM2A, CYP3A5, ATOX1, RFESD, EGFR, HTN1, COPZ1, CPS1, BMP3, CHI3L1, NLGN4X, PLPP4, SEMA6D,
NCKAP1L, CD247, MAT2A, USH2A, CEACAM1, PDE11A, STMN1, LCT, CCDC140, RALGAPA1, MAP10, PHF14, MPZL2, PRRC1, ST6GALNAC5, PLSCR1, HLTF, APOBEC3F, TAS2R3, REEP5, RBM43, XPR1, KLHL7, GP2, NEBL,
HTN3, WASF2, CDCA5, RPS24, TACO1, RALGAPA2, RIC8A, TTLL6, VPS26B, ANKRD34C, CMBL, ZNF81, TSC22D2, NDUFA5, GLO1, KLHDC8B, PCNX4, PSMD9, SS18L2, IFT54, TAOK3, ITPKA, USP38, POU3F1, C9orf57,
TRIM22, ZNF709, WDR20, NLRP12, TTC5, MTURN, CHRNA10, ZNF169, LAIR1, FLT1, NABP1, CD38, RDH13, PRDX6, PDE8B, ESAM, APEX2, FGD6, RUSC1, OSBP, ADRB2, UBN2, CD72, TVP23A, SDR9C7,
TMEM97, CDC6, ZNF444, ROBO1, TRIM32, GNE, CTSK, SCOC, OSBP2, STAT2, SYNCRIP, MEGF11, PID1, LRCH1, RPH3AL, KRT31, ZNF655, PPP1R3G, GPATCH8, ALOX12B, IL18BP, IKZF1, CDR2, IFNL1, MLH3,
IL24, EEF1AKMT3, STIL, AMPD3, F3, MTMR6, ZNF250, CDK2, CARD11, MOXD1, MAN2A1, CARD10, GPR15LG, C1orf141, UMPS, CCDC142, RAD9A, FBXO41, AURKA, BBS1, CCDC60, CYLD, FBXL19, NCAPH2, ADGRE2,
GALNT6, REPIN1, DDR1, WDR1, FBLIM1, TGFA, TAGAP, MRPL10, SKIDA1, SPTLC2, GIPC1, NUP43, BEST3, CCL23, TFAP2E, PRXL2B, CARF, BNC1, FADS1, CNNM4, CLCA2, MTCL2, HTR2C, WDHD1, ADORA2A,
MAP3K21, ARFIP1, LUZP4, AFF1, RNF7, DPPA4, PHYHIPL, FAM89A, SCN2B, DCTD, ERV3-1, PPP1R9B, OTUD6A, ARPIN, PNMA2, HECTD2, LMO3, ADH1C, KDM5C, HAND1, PBRM1, AHSG, SOCS2, OVOL1, LANCL2,
ENPP3, POFUT2, NEUROD4, OPHN1, SCYL3, ARSA, PLEKHO2, MKLN1, SET, BLOC1S2, CIMIP5, ADH1A, MAGEE2, LRRC15, MRPS16, SERPINB7, RIC8B, PDSS2, ZNF548, GPR61, NIPAL4, PLAC9, C5AR2, FN3KRP, TNIK,
ACKR2, GPNMB, ACTL6A, SDHC, ZNF740, SLC25A45, NFASC, AOPEP, LAMB4, TOM1L1, TNFRSF10C, AMIGO1, TMEM25, APCDD1L, PRMT2IP, ARHGEF16, ATXN7L3B, SLC39A11, NPHS2, B3GAT3, RNASE12, TEDC2, GNAT1, MTF1, RAMP3,
WFDC5, SGO2, WNT1, AQP2, RAB7A, ARHGEF10, PTGIS, C11orf87, LFNG, ELK4, HOXD11, TAP2, EMB, NOTCH3, HOXA3, TPD52L2, ISOC1, GRIPAP1, PTPRN, KASH5, CRYZL1, SSU72, RBMX2, PGRMC2, UGT3A1,
MMD, DIABLO, SCAF11, HAL, CACUL1, TTI2, DOCK8-AS1, THY1, CLSPN, CSTF2T, TCEA1, VPS26C, NR4A3, TGM2, GEMIN8, TTC13, ING5, CALD1, RIN2, RBP3, PREX2, MIEF2, MRPL30, BDH2, NEK8,
STAT1, PIM1, LRRIQ3, VHL, ESR2, KCTD12, PLSCR2, POLK, AGPS, FAM217B, SATB2, CD8A, TK1, QKI, CAMKV, KIAA1217, SEC23A, H2BW2, SLC36A1, FGB, PEX11B, ABCC4, ZC3H4, CELF1, FCGR1A,
GLRB, MRTO4, RUFY1, REEP1, CARD18, ABCD4, PLEKHG4B, CRMP1, HDAC9, OPRK1, PDE6A, TOR1AIP1, RPL32, ZFHX2, OAF, MCRIP1, NR3C1, SEPTIN11, ARG2, FOXJ2, RPL37, RNF24, AGTR1, FECH, HCK,
TSLIG3A, ZDHHC2, RET, ATXN7, IPO11, SIRPB1, EP400, CCKBR, FAM133A, MRPL17, GSPT2, MINDY2, CDK6, TRUB1, CLEC6A, ZNF585B, ZNF585A, NUP54, L1CAM, PRMT6, LSM12, SRP54, UNC80, FSHR, CTAG1B,
POPDC2, CDON, GLYATL2, CTAG1A, KIF19, TTF2, GALNT15, UBE3C, ITPKB, HSD17B14, TRIM25, UBQLN2, CTAG2, INKA2, ABHD8, KIAA0825, INPP1, ALOX15, RSPO4, USP30, CSF1, LINC02915, PEAK1, PUS7L, MED14,
STMND1, SLC5A1, TMEM138, FAM180A, TDRKH, DDB1, CYB5D1, RCC1, KBTBD6, CLSTN2, ZSCAN31, KIF5A, CABLES1, YWHAZ, IQCJ, C19orf33, CA1, CPN2, ZCCHC17, VSTM4, RCAN2, GFM1, ASCC1, DNPH1, LURAP1,
KCNK5, FGFBP2, HOXC5, DHTKD1, ARHGAP10, ZCRB1, ZNF639, ZSCAN2, UTP4, MOGS, FOXH1, LINGO4, ZNF626, KRTAP5-2, PIEZO2, KRTAP5-11, NUCB2, PLET1, BCL11B, RMI1, FAM78B, LANCL1, RALGPS2, YIPF3, SMAD6,
GTF2I, TANGO6, RTL5, ZNF107, WIPF3, CHRNA4, CAPRIN2, CST2, SPTBN1, LOC100130357, LRBA, C6orf136, KRT38, GPX7, CDSN, ERBB2, SLC11A2, TMEM59L, ZKSCAN5, GPR83, CUX2, TFAP4, CLIC4, SLC4A8, RAB11FIP2,
TNFRSF12A, CELF3, RAB15, MIR646HG, ASF1A, PANX3, ZNF532, SYT15, DCTN5, TMEM26, SNX9, IFI44L, ZYG11A, TESK2, PRX, RGS4, ELMO2, WDR33, F8, RNASEH2B, TCTA, STAC, TNR, DCAF5, CLDND1,
MAP2K7, TMED4, MED4, C22orf46P, TRPV1, COL6A1, STAT5B, ZNF549, IFT56, MANEAL, POU2AF1, ZNF609, PSTPIP2, REDIC1, INVS, CEP44, KLHL20, ADH1B, TASOR, ZMYM4, MCMBP, PLCD4, GALNT2, ARPP21, SEC22A,
PAFAH1B3, DYNAP, ZNF787, FUT2, RAB2B, LTAP1, CST5, ATOH7, SARS2, FAM53C, JPH1, CLTA, ABHD10, CFAP410, MYH10, CCDC71L, ECHDC2, HOXC11, TWIST1, MAGOHB, RNASE9, C15orf32, CLEC1A, MYO5C, KRT77,
RANBP10, PNPLA4, SLC25A17, FRY, TM9SF1, NOLC1, PBX1, SIN3B, ZNF18, PURB, ZNF317, PURG, ZNF841, KDM4C, HERC3, TEX56P, NHS, LMAN2L, LMO7, ACP7, PROK2, SLAMF9, RNASE13, ZNF620, AKAIN1,
FKBP7, TPBGL, RTKN, RANBP2, HAMP, WDR26, IER5L, ATP1B2, TSN, SLC7A6, PRKAR2A, GPR68, SNX22, CACNA2D4, GSTM4, VIRMA, NEUROD2, PABIR3, NSD2, MYO1D, PDZD11, ZNF805, SUN1, AMN1, USP31,
TCF24, MR1, SLC2A13, RMI2, RDH12, ARK2N, SF1, PEX19, VWA5A, PARP9, PLA2G15, CST4, CHCHD1, TMCC2, TAMALIN, TBC1D2B, ZNF616, TANGO2, FAM91A1, ID4, ARLN, AIFM2, REEP4, SP1, SPRYD3,
TRAPPC9, GSTM2, GSTM1, PIP5K1A, SLC71A2, LRRC4B, MARCHF8, PEX5L, GZMH, PELI1, FBXW11, NSF, HCCS, PSME3, CLSTN3, RNF111, SLC66A3, ARHGEF38, TERF2, MCFD2, CERS2, C5AR1, LRCH4, ADCY3, INCENP,
CTC1, NOX4, ODF2, MED28, PHF23, GTPBP10, SIGLEC14, AOX1, DCLK3, CST1, BHLHE40, PHF8, TAF1C, KRTAP4-12, XYLT2, RNF114, GAPT, SYNJ2, SNX33, LCN1, ACSL5, S100A16, DBN1, KCNE1, DEGS2,
MYADM, GRIN3A, HTR1F, MID1, DPF2, SMARCA2, CHD4, LIF, CST3, SOCS7, SRGAP3, HCP5, SRPRA, NUP188, COMMD9, RPL28, IGF2R, PROM1, COMMD6, YAF2, KRT76, RNF4, CPSF6, CCNE2, SERPINF2,
SENP1, HCFC1R1, KIAA1210, NOS1AP, ZNF132, ZFY, IFNAR1, SOX11, PTK2, CMTR1, ZFYVE26, DMAC2L, CMTM6, PLAU, LCE2D, CASC3, GLOD5, PHETA2, ACO1, ENOX2, PTAR1, SDC4, KXD1, GABARAP, CHD9,
ADIPOQ, EXO5, RBM11, UBXN7, PTP4A2, POLD3, EOLA1, ERBB4, NAAA, DNAI2, CDH23, MSX2, SPOCK1, SH2B3, LRRTM4, CFL2, TOM1, ITGAL, TMEM132B, R3HDML, HOXA10, LRIT3, HCN4, RAD18, MACROD2,
STAT6, PHACTR3, GPR39, RARB, FGF12, SCRN1, KCTD4, GPC5, C7, PHOSPHO1, PPIL2, RERG, ASCL4, SEMA4B, THRA, TLX2, RAB6D, LOC100130705, AVEN, CHIT1, TIAM1, TCHP, TP73, NAB2, OC90,
SLC26A8, ZNF664, RCBTB1, PAPPA2, PGLYRP4, PHAF1, GID4, BBS9, SERTAD3, DDA1, TEX261, BLMH, OCA2, RAB5A, PUDP, RASGRP3, MASP1, KRT34

Gene set: hsa-miR-4476
Link: http://www.targetscan.org/cgi-bin/targetscan/vert_70/targetscan.cgi?mirg=hsa-miR-4476
